Organism: Rattus norvegicus
Source: Gene Ontology annotations
Aspect: biological process
Evidence codes: IEA electronic annotation

Genes annotated directly: involved in, IEA (21):
- Gucy1a1 (guanylate cyclase 1 soluble subunit alpha 1)
- Gucy2g (guanylate cyclase 2G)
- Adcy6 (adenylate cyclase 6)
- Adcy1 (adenylate cyclase 1)
- Gucy2f (guanylate cyclase 2F)
- Adcy9 (adenylate cyclase 9)
- Gucy1a2 (guanylate cyclase 1 soluble subunit alpha 2)
- Gucy1b2 (guanylate cyclase 1 soluble subunit beta 2)
- Adcy5 (adenylate cyclase 5)
- Npr1 (natriuretic peptide receptor 1)
- Gucy2c (guanylate cyclase 2C)
- Adcy7 (adenylate cyclase 7)
- Gucy2d (guanylate cyclase 2D)
- Adcy10 (adenylate cyclase 10)
- Adcy2 (adenylate cyclase 2)
- Gucy1b1 (guanylate cyclase 1 soluble subunit beta 1)
- Adcy3 (adenylate cyclase 3)
- Adcy4 (adenylate cyclase 4)
- Adcy8 (adenylate cyclase 8)
- Gucy2e (guanylate cyclase 2E)
- Npr2 (natriuretic peptide receptor 2)

Further genes annotated to more specific terms (11):
- Nppa (natriuretic peptide A)
- Nppb (natriuretic peptide B)
- Adcyap1 (adenylate cyclase activating polypeptide 1)
- Ptger3 (prostaglandin E receptor 3)
- Ednrb (endothelin receptor type B)
- Ptger4 (prostaglandin E receptor 4)
- Ntsr1 (neurotensin receptor 1)
- Cartpt (CART prepropeptide)
- Ptger2 (prostaglandin E receptor 2)
- Adcyap1r1 (ADCYAP receptor type I)
- Nppc (natriuretic peptide C)

GO term: cyclic nucleotide biosynthetic process
The chemical reactions and pathways resulting in the formation of a cyclic nucleotide, a nucleotide in which the phosphate group is in diester linkage to two positions on the sugar residue.
Identifier: GO:0009190
Synonyms: cyclic nucleotide anabolism; cyclic nucleotide biosynthesis; cyclic nucleotide formation; cyclic nucleotide synthesis
Parent terms: is a nucleotide biosynthetic process; is a cyclic nucleotide metabolic process
Child terms with annotated genes: cAMP biosynthetic process (17); cGMP biosynthetic process (15)
